Disease: midface hypoplasia, hearing impairment, elliptocytosis, and nephrocalcinosis
Species: Caenorhabditis elegans
Database: Alliance of Genome Resources disease annotations
Description: A syndrome characterized by midface hypoplasia, hearing impairment, elliptocytosis, and nephrocalcinosis that has material basis in hemizygous mutation in the AMMECR1 gene on chromosome Xq23.
Identifier: DOID:0111859
Synonyms: AMMECR1-RELATED CONDITION; MFHIEN
Parent terms: is a X-linked recessive disease; is a nephrocalcinosis; is a syndrome; is a hereditary elliptocytosis; is a Hearing Loss; is a Craniofacial Abnormalities
Evidence codes: IEA electronic annotation

Associated genes (1):
- R166.3 (AMMECR1 domain-containing protein): implicated via orthology, IEA based on AMMECR1 (Hsa)
